# MAPKAPK3 (MAPK activated protein kinase 3)

Organism: Homo sapiens
Source: KEA3, PhosD.All library
Content: substrates predicted by PhosD

Predicted substrates (16):
HSPB8, MYF6, TCF3, CRYAA, FHL1, TGFB1I1, SIM2, TCF12, HLCS, CRYAB, MYC, MYOG, MYOD1, CSRP3, HSPB1, LIMS1
